SJ000147784
Homo sapiens, DGIdb

Targets (7):
- BAZ2B (bromodomain adjacent to zinc finger domain 2B): DTC
- CBX1 (chromobox 1): DTC
- EHMT2 (euchromatic histone lysine methyltransferase 2): DTC
- GMNN (geminin DNA replication inhibitor): DTC
- KDM4A (lysine demethylase 4A): DTC
- MAPT (microtubule associated protein tau): DTC
- SMAD3 (SMAD family member 3): DTC
